Organism: Homo sapiens
Source: ChEA3 tissue library, urinary
Content: genes co-expressed with the factor in samples of this tissue

Co-expressed genes (300):
RAI1, LOC440461, CNNM4, SREBF1, LRRC24, IGKV2OR2-10, VGLL1, TEKT5, THEM6, CACNG4, NR2F6, KAZALD1, SLC29A3, TFAP2C, ALPG, RP11-81M19.3, LPCAT4, HSD17B1P1, MSX2, FBLN1, TRAF4, ABCA7, CBX8, GRIN2D, FSCN2,
MMEL1, FRAT1, ELF3, RP13-766D20.1, TJP3, OTUD1, CBX4, CPZ, ACTL10, SLC75A1, BNIP5, GRIN3B, FGD3, RP11-205A8.3, PLXNA1, SCRIB, TLE6, LAMA5, SRMS, MISP, PRSS22, ARHGAP39, TLNRD1, MEX3D, RNPEP,
ZFPM1, JDP2, EFNA2, OSBPL7, PCNX3, NPTXR, ANO8, RBBP8NL, RP11-565P22.6, DLK2, SPINT2, DGKQ, HDAC10, CLIC3, PPP6R1, NPDC1, VILL, PTGER4, GMEB2, WFS1, TRIM31, CABLES1, PPP1R3D, STK11, ALOX15,
ZNF865, RP11-719K4.3, RIPK4, MB, UNC93B1, CC2D1A, OR4K7P, TRIM11, TBC1D3L, GALNT2, MYH14, BCAT2, CLDN4, RTN4R, SLC16A8, BBLN, PRR12, OVOL2, SIK1, ABHD16B, NELFA, MED25, TNK2, PVRIG2P, WNT7B,
RNF223, UPK1B, ZNRF1, MBOAT7, PLEKHS1, RAB40C, ARSH, LSR, OGFR, PLXNB2, NHSL3, UPK3B, TRIM16, YTHDF1, CH17-431G21.1, RP11-757F18.3, GAK, DGCR2, BICRA, MTSS2, LEMD2, SREBF2, CTBP1, FBRS, ABCD1,
GABBR2, SPINT1, ZNF787, ARHGAP23, IFNL3P1, LSM14B, PANX2, IDUA, RP11-34P13.16, HES1, CH507-42P11.2, MUC20, FAM53A, PLEKHH3, ARRDC1, TSSK6, SHKBP1, DUSP5, TMEM94, LY6E, FBXL6, RP4-669L17.8, ZNF628, NXPH4, RP11-529A4.7,
CEP170B, GPKOW, CSNK1G2, DIPK2A, PBX4, FBRSL1, MAN2B1, RP11-253M7.3, CTB-60B18.22, KIFC2, LRP5, LGALS9C, CGB7, GJD3, SLC35A2, FAM53B, AGAP3, POU2AF2, IER5, FOXD2, RNPEPL1, TRAFD1, FNDC11, MGAT3, REXO1,
MMP15, TMEM259, TMC6, SOX21, FBXL19, SBNO2, TCF3, ATF6B, PDX1, PRR7, LLGL1, CRACDL, CNN2P1, WNT10A, PAQR6, PEDS1-UBE2V1, TRMT112P3, AKAP17A, ADAT3, TELO2, MCIDAS, GLI4, DGAT1, TIGD5, PPFIA3,
S100P, CCL17, RP11-5A19.5, TLE1, GMIP, TRABD, SIRT7, CEBPA, AMH, WIZ, TSEN54, ZNF784, TNFRSF1A, ALPP, NAPRT, ANKRD13B, MOGS, ZC3H3, RP11-298A10.2, NTF4, ZNF837, ATP13A1, PTGES, LGALS3BP, RGS19,
POLRMT, SCAF1, PRKCSH, AGRN, SH3GL1, CIC, PLEKHF1, SGSM3, CLASRP, OSR2, CASKIN1, STS, FOXQ1, PPP1R15A, SIX5, PWWP2B, GPR137, SRC, PRICKLE4, CPSF1, WNT6, SIRT6, ADCK5, PAK4, SH2B2,
STARD3, ZNF296, CCDC120, TSC22D4, DOT1L, GAS2L1P1, PCSK4, RP11-326L17.1, CIMAP1C, COMT, C20orf202, FIZ1, PPP1R15B, PRLH, CHPF, SSBP4, EPN3, TNFAIP2, HS6ST3, SEZ6L2, MAP2K7, TOM1L2, AL034550.1, SAMD1, HID1,
U2AF2, CAPN1, DEFB119, DVL3, MAPK7, ZNF316, SF3A2, SCX, GPR78, SNCG, NTN5, APC2, PPP1R37, CYBA, ZNF579, MAP3K10, GDF15, SRF, PPP2R3B, KRT19, CAPN15, VN1R48P, NDOR1, AGR3, CCNO

Transcription factor: FOXO6 (forkhead box O6)
